GTP binding (GO:0005525)
Drosophila melanogaster, FlyEnrichr library GO Molecular Function 2018

Set type: genes annotated to a Gene Ontology molecular function

Genes (55):
128up, alphaTub67C, alphaTub84B, alphaTub84D, alphaTub85E, Arf1, Arf4, Arf6, Arl1, Arl2, Arl4, Arl5, Arl6, Arl8, atl, awd, betaTub56D, betaTub60D, betaTub65B, betaTub85D, betaTub97EF, Cdc42, CG17819, CG42541, CG7728,
CG7794, chb, dnd, eRF3, Galphao, gammaTub23C, gammaTub37C, kappaB-Ras, Miro, Mtl, Ns1, Ns3, pnut, Pu, Rab26, Rac1, Rac2, Ran, RecQ5, Rgk1, Rgk2, Rgk3, Rho1, RhoBTB, RhoL,
RhoU, Sar1, Septin1, Tsr1, Ttd14
